polycythemia vera
Rattus norvegicus, Alliance of Genome Resources disease annotations

A myeloproliferative neoplasm characterized by erythroid hyperplasia, myeloid leukocytosis, thrombocytosis, and splenomegaly.

Identifier: DOID:8997
Synonyms: ACQUIRED POLYCYTHEMIA VERA; chronic erythremia; erythremia; erythremias; Osler-Vaquez disease; Osler-Vaquez syndrome
Parent terms: is a primary polycythemia; is a leukemia; is a myeloproliferative neoplasm
Evidence codes: IEA electronic annotation; IMP mutant phenotype

Associated genes (9):
- Bcl2l1 (Bcl2-like 1): marker via orthology, IEA based on BCL2L1 (Hsa)
- Cd36 (CD36 molecule): marker via orthology, IEA based on CD36 (Hsa)
- Elane (elastase, neutrophil expressed): marker via orthology, IEA based on ELANE (Hsa) | implicated, IMP PMID:12186827
- Epor (erythropoietin receptor): marker via orthology, IEA based on EPOR (Hsa)
- Gsr (glutathione-disulfide reductase): marker via orthology, IEA based on GSR (Hsa)
- Gstm1 (glutathione S-transferase mu 1): implicated via orthology, IEA based on GSTM1 (Hsa)
- Gstm2 (glutathione S-transferase mu 2): implicated via orthology, IEA based on GSTM1 (Hsa)
- Hfe (homeostatic iron regulator): implicated via orthology, IEA based on HFE (Hsa)
- Jak2 (Janus kinase 2): implicated via orthology, IEA based on JAK2 (Hsa), Jak2 (Mmu)
